# mitochondrial DNA catabolic process (GO:0032043)

Organism: Homo sapiens
Source: miEAA, GO Annotations indirect mature

microRNAs (1):
hsa-miR-26b-5p
